abnormality of the fundus
Homo sapiens, Harmonizome dataset GWASdb SNP-Phenotype Associations

Link: http://jjwanglab.org/gwasdb/gwasdb2/gwasdb2/go_trait/HP:0001098
Set type: phenotype
Association: gene-phenotype associations by manual GWAS curation
Measurement: genetic association by data aggregation from genome-wide association and other genetic association studies

Genes (778):
CFH, ARMS2, HLA-DRA, SKIC2, CFHR4, IL23R, HTRA1, CFB, NOTCH4, C3, STAT4, TSBP1, LPP, C2, HBB, TNXB, ATXN2, ATG16L1, BLTP1, KCNT2, CFHR1, RASIP1, PLEKHA1, EHMT2, OTUD3,
ITGAM, APOC1, HLA-DPA1, ERBB3, SYN3, BAG6, TAP2, MCCD1, CARINH, HLA-F-AS1, ZBTB41, RNF5, CFHR5, CLEC16A, NELFE, HLA-DMB, NAA25, OR51F1, CD58, NKX2-3, ETS1, HS6ST3, MIR9-2HG, CETP, WHR1,
SLIT3, KIAA0825, CTSH, HLA-DQA2, HLA-DQB2, IL13, HLA-DRB4, EVI5, TAGAP, ZGPAT, F13B, CSMD1, TRAF1, TNFRSF1A, ASPM, OPCML, OR51B5, TNFSF14, AHI1, CDKAL1, TNPO3, LACC1, BTNL2, PUS10, TNIP1,
COL8A1, HLA-DQA1, CACNA2D1, TNFAIP3, GSDMB, CEP43, MST1, MMEL1, MGAT5, ABO, RREB1, AGPAT1, CFHR3, BACH2, GLIS3, TBC1D4, ANKRD55, CD86, SIRPG, IL2RA, VAV2, HLA-DMA, CCR6, MSH5, CD69,
SLC16A8, IFIH1, RBFOX1, PRKD2, LOC100506023, TGFBR1, CYP24A1, CFHR2, CRB1, SLC24A3, METTL1, CDSN, KIF21B, MCUB, PSORS1C1, POU5F1, CTLA4, RAD51B, HDAC9, SP140, CBLB, SRSF2, STAT3, ATP2B4, SNTG1,
CTNND2, DAB1, TENM4, APBB1IP, PTPN2, TNFSF15, TCF19, CDH13, SLC30A7, KIF1B, BANK1, BRD2, NCOA5, BTBD16, SPRED2, PPT2, GRM7, ZMIZ1, TLL1, STAT2, PRKN, LOC100506459, CTNNA2, PLXNA4, ITLN1,
JAZF1, PSORS1C2, RYR2, HORMAD2, ARHGAP22, AGAP2, ATXN2L, INAVA, ETV6, SBNO2, DHX16, ICOSLG, AGER, NCKAP5, TIMMDC1, CD247, MALT1, NXN, MCTP2, CD6, IGF2, PHRF1, ZNF767P, MAPK1, ADAMTS9-AS2,
DKKL1, SKAP2, ICOS, SYNPO, RNASEL, WDPCP, HLA-DPB1, WWOX, PXK, PLEK, PVT1, ARHGAP31, CD40, MPV17L2, MERTK, CD226, CLECL1, SPATA2, PTPRT, ZBTB20, DSCAML1, AKAP12, C6orf15, LARGE1, ADAD1,
UBASH3A, IL7R, CIMAP1B, BATF, SLC15A2, COL10A1, B3GLCT, REST, EGFL8, PAK5, CTNNA3, LRRK1, MLANA, ZFP90, LOC100506047, SLC44A4, IL17REL, MACIR, FAM107A, NPAS3, HLA-F, PLA2G12A, TOMM40, RPS6KB1, KCNMA1,
LOC339529, SOX5, CERS2, ZBTB46, MANBA, IL12RB2, PRRC2A, ABCA1, HSPA1L, EPS15L1, HCG22, PRKRA, UCHL3, MYSM1, HACE1, PLXDC2, SPEF2, LOC100294145, LMO7, SAE1, GPR152, MAP2, AK5, SUMF1, SNHG28,
MYNN, MPHOSPH9, TMEM39A, ADD3, POMGNT2, CLSTN2, SCN2B, TNFRSF11A, SYK, FLT1, ARHGEF10, GRB10, ZNF433, NECTIN2, GPC5, PVR, ZNF804A, TNFRSF10A, LOC284395, SCN4A, TRIM31, TMEM132D, WRN, CYP27C1, LY6G6F,
KANK1, MUCL3, PTGES3, NDFIP1, PDZRN4, LEKR1, LINC01551, SS18, ASAP1, DNAJB11, AIG1, ARHGAP42, VEPH1, CNKSR2, RAPGEF5, INSR, RELN, FCRL3, RPL5, SGF29, NRXN1, CTIF, NUPR1, FBXO15, ANKRD45,
MOG, GRK5, ALPK2, OSCP1, C1GALT1, CHST12, TYR, EGFL6, PLCL2, NLRP11, TRIM2, CARMIL1, COMMD6, SGCZ, BTBD2, NTMT1, TIAM1, SNHG32, YY1AP1, DAZAP1, ADCYAP1R1, TVP23B, EPB41L4A, CAP2, CYP7B1,
CAPN7, TOGARAM2, PCSK5, LDB2, OBSCN, SET, MSN, AXDND1, MET, YWHAG, KLHL22, DDC, METTL16, TG, RIMS3, FRAT2, CEMIP, LINC02389, ELP2, NFIB, ZNRF1, NR1I2, FILIP1L, KPNB1, IL12A,
CREB5, OR51E2, GPR75-ASB3, PCSK2, OSBPL6, LOC728755, KAZN, POPDC3, VTI1A, SAMD12, CLIC5, POU2F3, MALRD1, FHIT, SKA1, DOK5, SULT1A2, GLI3, DDX39B, PRKAG3, MAST2, NUDT8, HSDL1, IMMP2L, MSRB3,
AKAP11, SPAG16, DIS3L2, NRXN3, CDH18, PCDH7, SNORD48, DYSF, DIPK1A, MTHFD1L, KRT74, ELMO1, CACNA1C, ERBB4, PHACTR2, TRIM10, TOMM34, SDCBP2, GJA8, SLC27A2, CNNM1, FSTL5, MYO16, ARL15, MTA1,
INHBC, SCGB2A2, SLC9C2, USP5, PLEKHA6, GNB3, SLC24A5, AIP, DARS2, MAP3K19, CHCT1, KLHL20, NAPEPLD, CLDN14, ROBO1, RNF213, SAPCD1, LINC00477, USH2A, PARD3B, NAA30, FAM53B, TNKS, ADAMTS17, SMAD3,
MARCHF1, CAMK2D, EFNA5, CNTNAP4, LHFPL6, GRAMD1B, MFSD11, PTGES, CNDP2, TPI1, DGKQ, DPPA2, NDST3, PKIA, HEMK1, RBMS3, ADCY2, ASTN2, MAML3, CCHCR1, CYFIP1, GATC, NKAIN2, UNC13C, ALDH1A2,
ABCA4, EVA1A, HSD17B2, CD300A, IFNGR1, TRMT13, ZNF423, CIAPIN1, DTHD1, LIPC, ANTXR1, SLC38A7, NSD1, CASK, COL27A1, PAX9, DPP10, HDAC4, LRRC23, STON2, MAML2, DCC, NPHS2, MTUS1, DENND1A,
ERG, TGFBR3, LRRC4C, ANKRD26P3, PPP2R2C, PPM1H, GRIK1, NRG1, GALNT17, TSNARE1, SVIL, FRMD4B, SLC35A3, STX8, E2F5, PDE4B, MAGEB10, TBX10, KCNK17, TNP2, NEDD4L, TRAPPC9, TNS1, ST6GALNAC3, MEIS1,
MTMR10, LOC388210, CPVL, MUC22, HNMT, PTCHD1-AS, ANKRD16, CPE, PLCB1, PACRG, POLR2C, NPSR1, DAOA-AS1, SEZ6L, KSR2, TSHZ2, STAC, ARHGEF12, RNF125, CADM2, MUC21, CLUL1, AIF1, IGFBP7, GRID2,
KLF12, CRACD, YOD1, DNAI3, DNER, CEP135, CPNE4, COL5A1, LY6G5C, AGL, RRP1, AACS, RETREG1, PIK3R5, FSIP1, HNRNPUL1, RIN2, NKAIN3, BABAM2, C8B, SLC9A9, CNTN1, ARHGEF3, TRIM26, TNFRSF10A-DT,
ASB3, PADI1, MAP2K1, PBX1, APOM, DNAAF4, A2ML1, CAMK4, PLXNA2, OR13D1, NDST4, CNTN6, LINC00578, SERPINF2, ROBO2, POLR2B, OSBP2, TNFRSF13B, NCF4, IL6, EPHA6, SFSWAP, LOC158435, ZDHHC19, FMN1,
RPS6KA1, ARHGAP17, PPP3CA, VWA8, RPTOR, NALF1, DGKB, FXYD1, CHST11, EGFR, ZFP69, FAM177B, GABRG3, INPP4B, IL7, RAB3B, GART, TBCA, SLC25A37, EPHB1, HNRNPLL, LRRTM4, RRP1B, RMDN2, ZNF622,
ALK, LOC648987, NOD1, OR1Q1, SGSM2, PCDH9, LOC400682, ARMC9, CPAMD8, GFI1, KDM4C, AGBL1, TSPAN16, ASIC2, ZNF329, ABL1, IRAK2, SLC14A2, GRIK4, LTBP1, GIMAP1-GIMAP5, NOL10, HIVEP3, CENPM, PHLPP1,
NCAM2, CHODL, CAMK1D, RSPO2, LOC400927, GDNF, LINC01587, AOAH, KLHL29, FAM204A, PRAMEF12, NID1, NCOA1, C1QB, ITGA9, ATP6V0A4, SUSD3, DOCK2, PFKFB2, SORBS2, SYT17, RTF2, CADPS2, DCLK1, FBXO32,
DXO, USP8, HPGDS, ANP32CP, DIS3L, DNM3, JAKMIP1, COL19A1, TEX9, DHRS3, UNC5B, AKAP13, PTGER3, SH3BP5, ZBP1, LOC643770, WWC1, TCF7, ITGA8, TIMP3, DEPTOR, PRICKLE2, ICAM3, GFOD1, CEMIP2,
LIMCH1, MCC, NAV2, LOC100128714, RFC2, DPP8, PTPRM, COL26A1, TNIP2, KIAA1549L, RNF212, ACP3, PDE10A, PDZD2, GBE1, CDH11, ERC2, TDO2, FOCAD, PADI4, FXYD3, LAMP5, MYO19, TTYH2, ITPR1,
LOC349160, SLC6A5, TMEM201, PROM1, ZW10, RIMS1, TCP11, CAPN2, PTPRN2, MBTPS1, CFAP47, RYBP, HAPLN1, COL25A1, GRAMD2B, TSPEAR, USP28, ADAM12, TANC1, MAK, STK40, ABCA13, GRIA4, KALRN, MKKS,
SMARCA2, CNOT1, ALMS1, VIT, SULF1, KCNIP1, SPOCK1, TNR, FAM193A, TAFA1, DCDC2, ANKRD12, ETV1, PRELID2, TACC2, ITGAE, PAPPA2, LOC100288798, EDIL3, ADGRL3, ATXN1, MXD1, ENOX1, HDGFL3, DIAPH1,
CNTN5, ARL6IP5, ZNF516, RIN3, OTOGL, CYB5B, ALG6, SV2C, LOC440600, RNF181, KLRB1, MLX, VPS4B, AAK1, HLTF, SCN7A, DSCAM, PLA2G4C, NRG3, STK39, FAM171A1, QSER1, CCDC102B, KDM4B, AGPAT2,
KCNJ6, USP53, FER1L6-AS1
